Phenotype: abnormal lens topology
Species: Mus musculus
Database: Mouse Genome Informatics, Mammalian Phenotype annotations of single-gene genotypes
Description: abnormal position or orientation of the lens in relation to other structures of the eye
Identifier: MP:0020486
Synonyms: abnormal lens position
Parent terms: is a abnormal lens morphology
Child terms with annotated genes: abnormal lens polarity (4); lens dislocation (8)

Genes whose perturbation gives this phenotype (2):
- Smg9 (SMG9 nonsense mediated mRNA decay factor): Smg9<tm1b(EUCOMM)Wtsi>/Smg9<tm1b(EUCOMM)Wtsi>
- Trpm3 (transient receptor potential cation channel, subfamily M, member 3): Trpm3<em1Alsh>/Trpm3<em1Alsh> PMID:33484482; Trpm3<em1Alsh>/Trpm3<tm1Lex> PMID:33484482

Further genes annotated to more specific terms (12):
Adamtsl4 Aldh1a3 Alkbh1 Apaf1 Crim1 ec Hsf4 Ints15 Ltbp2 Rxra Rybp T
